Organism: Mus musculus
Source: Alliance of Genome Resources disease annotations
Evidence codes: IEA electronic annotation

Associated genes (1):
- Mark2 (MAP/microtubule affinity regulating kinase 2): implicated via orthology, IEA based on MARK2 (Hsa)

Disease: autosomal dominant intellectual developmental disorder 76
An autosomal dominant intellectual developmental disorder that is characterized by developmental delay, mildly to severely impaired intellectual development with speech and language deficits, and autism and that has material basis in heterozygous mutation in the MARK2 gene on chromosome 11q13.
Identifier: DOID:0081468
Synonyms: INTELLECTUAL DEVELOPMENTAL DISORDER, AUTOSOMAL DOMINANT 76; obsolete autosomal dominant intellectual developmental disorder 76
Parent terms: is a autosomal dominant intellectual developmental disorder
